GO term: regulation of positive chemotaxis
Species: Dictyostelium discoideum
Database: Gene Ontology annotations
Description: Any process that modulates the frequency, rate or extent of the directed movement of a motile cell or organism towards a higher concentration in a concentration gradient of a specific chemical.
Identifier: GO:0050926
Parent terms: is a regulation of chemotaxis
Regulates: regulates positive chemotaxis
Child terms with annotated genes: positive regulation of positive chemotaxis (8); negative regulation of positive chemotaxis (3); regulation of positive chemotaxis to cAMP (15)
Aspect: biological process
Evidence codes: IMP mutant phenotype

Genes annotated directly (1):
- dgkA (diacylglycerol kinase): acts upstream of or within, IMP PMID:8557714

Further genes annotated to more specific terms (16):
nhe1 rapB calA gskA rapC rasG DDB_G0292036 rdeA pdeE regA racE rasC zakA rckA gpaI dhkC
